glomerulosclerosis
Mus musculus, Alliance of Genome Resources disease annotations

A glomerulonephritis that is characterized by hardening of the glomerulus in the kidney.

Identifier: DOID:0050851
Parent terms: is a renal fibrosis; is a glomerulonephritis
Child terms with annotated genes: focal segmental glomerulosclerosis (56)
Evidence codes: IEA electronic annotation

Associated genes (17):
- Hbegf (heparin-binding EGF-like growth factor): implicated via orthology, IEA based on HBEGF (Hsa)
- Pla2g7 (phospholipase A2, group VII (platelet-activating factor acetylhydrolase, plasma)): implicated via orthology, IEA based on PLA2G7 (Hsa)
- Ace (angiotensin I converting enzyme): implicated via orthology, IEA based on Ace (Rno)
- Pparg (peroxisome proliferator activated receptor gamma): implicated via orthology, IEA based on Pparg (Rno)
- Mmp1a (matrix metallopeptidase 1a (interstitial collagenase)): implicated via orthology, IEA based on Mmp1 (Rno)
- Rnls (renalase, FAD-dependent amine oxidase): marker via orthology, IEA based on Rnls (Rno)
- Agtr1a (angiotensin II receptor, type 1a): marker via orthology, IEA based on Agtr1a (Rno)
- Serpine1 (serine (or cysteine) peptidase inhibitor, clade E, member 1): marker via orthology, IEA based on Serpine1 (Rno)
- Agtr2 (angiotensin II receptor, type 2): implicated via orthology, IEA based on Agtr2 (Rno)
- Shc1 (src homology 2 domain-containing transforming protein C1): implicated via orthology, IEA based on Shc1 (Rno)
- Rgs2 (regulator of G-protein signaling 2): marker via orthology, IEA based on Rgs2 (Rno)
- Il1b (interleukin 1 beta): implicated via orthology, IEA based on Il1b (Rno)
- Spp1 (secreted phosphoprotein 1): marker via orthology, IEA based on Spp1 (Rno)
- Plekha7 (pleckstrin homology domain containing A7): implicated via orthology, IEA based on Plekha7 (Rno)
- Mmp9 (matrix metallopeptidase 9): marker via orthology, IEA based on Mmp9 (Rno)
- Apoe (apolipoprotein E): implicated via orthology, IEA based on Apoe (Rno)
- Inf2 (inverted formin, FH2 and WH2 domain containing): implicated via orthology, IEA based on inf2 (Dre)

Further genes annotated to more specific terms (49):
Vldlr, Vwf, Nphs2, Hr, Apol7e, Anln, Apol11a, Ccl3, Tmem63c, Cd2ap, Cmas, Shh, Lipc, Mmp2, Trim8, Actr3, Hspb1, Apol9a, Myo9a, Tnfaip2, Ppp3ca, Pax2, Actn2, Apol10a, Ppp3cb,
Trpc6, Actn4, Agt, Myo1e, Apol11b, Apol8, Casp9, Apol7a, Apol10b, Mir193a, Actn3, Apol9b, Plce1, Rap1gap, Angpt2, Srgap1, Apol7b, Nr3c1, Pias1, Apol7c, Crb2, Lpl, Anxa5, Actn1
